Gene list: regulation of fatty acid oxidation
Species: Homo sapiens
Database: Harmonizome dataset GO Biological Process Annotations 2015
Description: Any process that modulates the frequency, rate or extent of fatty acid oxidation. (Gene Ontology, GO_0046320)
Link: http://amigo.geneontology.org/amigo/term/GO:0046320
Set type: biological process

Genes (25):
ABCD2, ACACB, ACADL, ACADVL, AKT1, AKT2, C1QTNF2, CNR1, CPT1A, FABP1, FABP3, IRS1, IRS2, LONP2, MLYCD, MTOR, PDK4, PLIN5, PPARA, PPARG, PPARGC1A, PRKAG2, SIRT4, TWIST1, TYSND1
